LONRF3
Homo sapiens, Harmonizome dataset Pathway Commons Protein-Protein Interactions

LON peptidase N-terminal domain and ring finger 3. The protein encoded by this gene contains a RING finger domain, a motif present in a variety of functionally distinct proteins and known to be involved in protein-protein and protein-DNA interactions. Multiple alternatively spliced transcript variants have been suggested, but their full length natures are not clear. [provided by RefSeq, Jul 2008] (NCBI Entrez Gene Database, 79836)

Link: http://www.ncbi.nlm.nih.gov/gene/79836
Set type: interacting protein
Association: protein-protein associations from low-throughput or high-throughput protein-protein interaction data
Measurement: association by data aggregation

Genes (3):
ENO1, PHB1, SMURF1
